glycine transmembrane transporter activity
Aspergillus nidulans FGSC A4, Gene Ontology annotations

Enables the transfer of glycine from one side of a membrane to the other. Glycine is aminoethanoic acid.

Identifier: GO:0015187
Parent terms: is a neutral L-amino acid transmembrane transporter activity; is a carboxylic acid transmembrane transporter activity
Aspect: molecular function
Evidence codes: IBA biological aspect of ancestor; IEA electronic annotation

Genes annotated directly (2):
- ANIA_04250 (putative mitochondrial carrier protein (Ymc1)): enables, IBA
- AN3663: enables, IBA; IEA
